Organism: Drosophila melanogaster
Source: FlyEnrichr library GO Biological Process 2018
Set type: genes annotated to a Gene Ontology biological process

Genes (100):
5-HT1A 5-HT7 Adar amn btv CaMKII CASK CheB42a clt Desat1 dlg1 dsf dsx egh Fmr1 fne fru gb Gr10a Gr10b Gr21a Gr22a Gr22b Gr22c Gr22d
Gr22e Gr22f Gr23a Gr28a Gr28b Gr2a Gr32a Gr33a Gr36a Gr36b Gr36c Gr39a Gr39b Gr43a Gr47b Gr57a Gr58a Gr58b Gr59a Gr59b Gr59c Gr59d Gr59e Gr59f Gr63a
Gr66a Gr68a Gr77a Gr8a Gr92a Gr93a Gr93b Gr93c Gr93d Gr94a Gr97a Gr98a Gr98b Gr98c Gr98d Gr9a hec Ir84a jhamt Jhe Ktl lig lov mGluR mil
natalisin NPF Nrg Oamb orb2 pain Pde1c ple Poxn ppk23 ppk25 ppk29 pros prt qtc retn ss Syn Tbh TfAP-2 tko to twz w y

Set: male mating behavior (GO:0060179)
